Organism: Homo sapiens
Source: Enrichr library Rare Diseases AutoRIF ARCHS4 Predictions
Set type: genes associated with a disease
Resource: https://amp.pharm.mssm.edu/geneshot/

Genes (200):
A1CF, A2M, ABCB4, ABCC2, ABCC6, ABCG5, ABCG8, ACOT12, ACOX2, ACSM2A, ACSM2B, ACSM5, ADH1A, ADH1B, ADH4, ADH6, AFM, AGFG2, AGT, AGXT, AGXT2, AHSG, AKR1C4, ALB, ALDH4A1,
AMBP, AMDHD1, ANG, ANGPTL3, AOX1, APOA2, APOA5, APOB, APOC1, APOC2, APOC3, APOC4-APOC2, APOH, APOM, ARG1, ASGR1, ASGR2, ATRN, BAAT, BHMT2, C2, C2orf72, C3, C3P1, C4A,
C4B, C4BPA, C4B_2, C5, C6, C8A, C8B, C9, CES1, CFB, CFHR2, CFHR3, CFHR5, CFI, COL27A1, CP, CPB2, CPN1, CRYAA, CYP2A6, CYP2C18, CYP2C8, CYP2C9, CYP2D6, CYP2E1,
CYP4A11, CYP4A22, CYP4F2, CYP8B1, DPYS, DUSP9, EHHADH, ENTPD5, EPHX1, F10, F11, F12, F13B, F2, F5, F7, F9, FGA, FGB, FGFR4, FGG, FGL1, FMO3, FMO5, FTCD,
G6PC1, GCKR, GJB1, GLUD1, GLYCTK, GPC3, GYS2, HAO1, HGD, HGFAC, HNF4A, HNMT, HP, HPD, HPN, HPR, HPX, HRG, HSD17B6, HYAL1, IGFBP1, INHBC, ITIH1, ITIH2, ITIH3,
ITIH4, KLB, KNG1, MASP2, MAT1A, MBL2, MLXIPL, MST1, MST1P2, MTND4P20, NR1H4, NR1I2, ORM1, ORM2, OTC, PAH, PC, PCK1, PCK2, PCSK6, PIPOX, PLA2G12B, PLG, PLGLB2, PON1,
POR, PROC, PRODH2, RBP4, RBP5, RGN, RNF128, RP11-407N17.3, RP11-903H12.5, RP4-608O15.3, RP5-966M1.6, RRBP1, SAA4, SARDH, SEC16B, SELENOP, SEMA4G, SERPINA1, SERPINA11, SERPINA4, SERPINA5, SERPINA7, SERPINC1, SERPIND1, SERPINF1,
SERPINF2, SLC13A5, SLC22A1, SLC22A7, SLC25A47, SLC28A1, SLC2A2, SLC38A3, SLC39A14, SLCO1B1, SMLR1, SNTB1, SULT2A1, TAT, TDO2, TF, TM4SF5, TMPRSS6, UGT1A3, UGT1A4, UGT2B10, UGT2B4, UGT2B7, UROC1, VTN

Set: Chylomicron retention disease
